Organism: Xenopus tropicalis
Source: Gene Ontology annotations
Aspect: biological process
Evidence codes: IBA biological aspect of ancestor

Genes annotated directly (1):
- asmt (acetylserotonin O-methyltransferase): involved in, IBA

GO term: melatonin biosynthetic process
The chemical reactions and pathways resulting in the formation of melatonin (N-acetyl-5-methoxytryptamine).
Identifier: GO:0030187
Synonyms: melatonin anabolism; melatonin biosynthesis; melatonin formation; melatonin synthesis
Parent terms: is a melatonin metabolic process; is a indole-containing compound biosynthetic process; is a hormone biosynthetic process
